# GO0045750 positive regulation of s phase of mitotic cell cycle

Organism: Homo sapiens
Source: miEAA, miRWalk GO mature

microRNAs (18):
hsa-miR-1-3p, hsa-miR-877-3p, hsa-miR-193b-3p, hsa-miR-106a-5p, hsa-miR-103a-3p, hsa-miR-520h, hsa-miR-615-3p, hsa-miR-335-5p, hsa-miR-148b-3p, hsa-miR-25-3p, hsa-miR-155-5p, hsa-miR-23b-3p, hsa-miR-18a-5p, hsa-miR-16-5p, hsa-miR-27b-3p, hsa-miR-181a-5p, hsa-miR-26b-5p, hsa-miR-877-5p
